acetyltransferase activity
Candidozyma auris, Gene Ontology annotations

Catalysis of the transfer of an acetyl group to an acceptor molecule.

Identifier: GO:0016407
Synonyms: acetylase activity
Parent terms: is a acyltransferase activity, transferring groups other than amino-acyl groups
Child terms with annotated genes: N-acetyltransferase activity (19); O-acetyltransferase activity (7); S-acetyltransferase activity (1)
Aspect: molecular function
Evidence codes: IEA electronic annotation

Genes annotated directly (2):
- CJI97_003642: enables, IEA
- B9J08_003569: enables, IEA

Further genes annotated to more specific terms (27):
- CJI97_002573
- CJI97_005217
- B9J08_000538
- RTT109 (H3 histone acetyltransferase RTT109)
- B9J08_002076
- CJI97_005411
- CJI97_002509
- B9J08_005488
- CJI97_003137
- CJI97_005595
- CJI97_001610
- CJI97_000704
- CJI97_001496
- CJI97_000540
- CJI97_002268
- CJI97_002761
- CJI97_005526
- GCN5 (histone acetyltransferase GCN5)
- CJI97_001400
- CJI97_002267
- B9J08_003814
- CJI97_002002
- B9J08_002458
- CJI97_001732
- B9J08_001578
- CJI97_003483
- CJI97_004715
